DUSP29 (Homo sapiens): relations recorded in curated interaction databases

DUSP29 interacts with AATK (IntAct/BioGRID) [PMID 28065597]; ARPC3 (IntAct/BioGRID) [PMID 32296183]; ASPA (IntAct/BioGRID) [PMID 32296183]; C17orf75 (IntAct/BioGRID) [PMID 32296183]; CNTROB (IntAct/BioGRID) [PMID 32296183]; DDIT4L (IntAct/BioGRID) [PMID 32296183]; ECSCR (BioGRID) [PMID 33961781]; EPHA2 (IntAct/BioGRID) [PMID 28065597]; ERBB3 (IntAct/BioGRID) [PMID 28065597]; FASN (BioGRID) [PMID 28675297]; GOLGA6A (IntAct/BioGRID) [PMID 32296183]; GPD2 (IntAct/BioGRID) [PMID 27880917]; GSR (BioGRID) [PMID 28675297]; IGF1R (IntAct/BioGRID) [PMID 28065597]; KLRK1 (BioGRID) [PMID 33961781]; LMTK2 (IntAct/BioGRID) [PMID 28065597]; LNX1 (IntAct/BioGRID) [PMID 32296183]; LRRC37A2 (BioGRID) [PMID 33961781]; NIF3L1 (IntAct/BioGRID) [PMID 32296183]; NOC4L (IntAct/BioGRID) [PMID 32296183]; OR51B5 (BioGRID) [PMID 33961781]; PDHB (IntAct/BioGRID) [PMID 27880917, 28675297]; PICK1 (IntAct/BioGRID) [PMID 32296183]; POLR2G (IntAct/BioGRID) [PMID 32296183]; PSMB5 (IntAct/BioGRID) [PMID 32296183].
DUSP29 interacts with PTK7 (IntAct/BioGRID) [PMID 28065597]; RB1CC1 (IntAct/BioGRID) [PMID 27880917]; RCC2 (BioGRID) [PMID 28675297]; RNF40 (IntAct/BioGRID) [PMID 32296183]; ROR1 (IntAct/BioGRID) [PMID 28065597]; ROR2 (IntAct/BioGRID) [PMID 28065597]; RPEL1 (BioGRID) [PMID 33961781]; RXRB (BioGRID) [PMID 33961781]; SRSF11 (IntAct/BioGRID) [PMID 32296183]; STX11 (IntAct/BioGRID) [PMID 32296183]; TBC1D28 (BioGRID) [PMID 33961781]; TCF4 (IntAct/BioGRID) [PMID 32296183]; TEPSIN (IntAct/BioGRID) [PMID 32296183]; TRAF6 (IntAct) [PMID 17353931].